Structure: MSaapaaa
Species: Caenorhabditis elegans
Database: Alliance of Genome Resources curated wild-type expression
Description: embryonic cell
Identifier: WBbt:0005965
Parent terms: is a embryonic cell

Genes expressed here (2):
- egl-18 (Putative transcription factor egl-18): (Nematoda Life Stage, in situ reporter) PMID:11532911
- elt-6 (Transcription factor elt-6): (Nematoda Life Stage, in situ reporter) PMID:11532911
